Organism: Homo sapiens
Source: KEA3, STRING library
Content: functional partners from STRING

Associated proteins (2879):
MBP, PEX1, MCIDAS, SRSF8, TTC28, ACTL8, NIPBL, HABP2, ALB, BRD2, FANCL, ANKRD9, RSF1, ITPKA, ASB18, RAD50, ANKAR, HTR3C, KNL1, TBC1D3F, SENP5, SLX1A, SEPTIN12, PAK1, MTMR14,
TUBA1C, ASB5, CCNC, MCM3, H4C3, SSTR3, EHMT1, MAST4, PPP4R2, TBX10, PSMA2, SMARCB1, DYRK3, DYNC1I2, PDE2A, GNS, CKS1B, KIF27, ORC5, SGO1, MAPT, ANKRD39, PSMD11, INVS, DYNLL2,
TNFSF12, EML2, MMP23B, LIG4, FBXL7, SDCCAG8, XPO5, DUSP26, EME1, NUP43, SLX4, WNT10A, RCOR2, KIF25, CCNP, ESPL1, TRAIP, CDKN3, LMO2, GSK3B, DAPK1, IFIH1, RACGAP1, KIFC3, FBXO25,
TRIM28, BCL2L1, TEN1-CDK3, STAT3, NEDD8, XIAP, RHEB, RPS6KA3, UBE2O, TAF5, NGFR, GAPDH, APRT, CCND3, GTPBP4, ARHGAP5, CENPI, H4C12, CLTC, NR1I2, PCNT, H2BC5, CPEB1, KIF20B, VPS72,
TNFRSF14, AEN, FKBPL, BRWD1, RAC3, PLK2, KPNA2, ADARB1, CFI, CHAF1A, CCDC144A, HIF1A, PPM1G, CUL2, SDHC, CFH, NBPF1, RAB1A, SMC6, WDR64, CENPE, JUN, MYH9, NRARP, CD44,
WDR38, ARF1, CD40, KIF9, FBN1, CDA, FBN2, CDK5, SGO2, LMNB1, GOLGA2, TNFRSF12A, FAM227A, CC2D1A, AARS1, VAMP4, TRPA1, ACTL6A, EYA1, HAUS3, DMTF1, ANKRD65, UBE2U, DUSP4, PPP1R7,
ATP2C1, MMP12, ANKMY2, FBL, KLHL9, RAI14, DDIT4, DYNLT1, SPOP, PPP5D1P, DZIP1, PSMD1, SETD1A, PDX1, USP39, TMEM216, UBE2N, PSMF1, CRK, ING1, CHMP4B, ATXN10, CEP85, SMC4, CTTNBP2,
XRCC3, IQGAP3, MCM5, H3C12, PAX1, KLHL2, HUS1, RABGAP1L, CEP57, CDH17, ANAPC15, MYH4, CAT, SGSM1, SSH3, ATF7IP2, RAD21L1, SENP6, SLF1, SPRTN, NOTCH2, TFPI, STARD9, ANP32B, KIF13B,
SEMA3A, HNRNPA1, CCNG2, RPAP2, SIRT1, PXK, USP47, REST, DUSP2, CDC23, NFKBIA, SRPX, TNS3, ANKDD1B, SST, PSMA5, POLD2, RHOD, SAE1, CDK11A, ANKRD62, MED15, FOXG1, SND1, HUWE1,
PITPNM1, LSM5, KRT8, MDC1, NFAT5, PPP3CA, NBPF12, C1QBP, USP28, TNFRSF10A, FBXL4, CHRNA9, IL1B, LRRC59, SENP2, RMI2, PKDREJ, RNF17, RIOK2, PLOD1, RAB2A, USP18, FBXO39, MKS1, HIRIP3,
DRC4, MAST3, FOXA3, SCYL3, FBLN1, SCRIB, TRMO, RFC4, TNFRSF25, TMPO, CRKL, H4C1, ASB13, SKP1, RHOQ, BCL2L12, TCP11L2, GATA2, PTGIS, FOXI2, MELK, CEP295, MYL2, DYNC1LI2, H2BC9,
DRC11, SETDB1, FBXO43, PRPF19, RNF212, FOXP1, CDC20, PSTPIP1, RAD51AP1, TNFRSF10B, MMP11, FAM53C, RAD23B, POTEJ, HSPB1, GTF3C5, CENPN, ANKRD30BL, TBC1D5, CRMP1, PALB2, CDC37, KIF19, AHCTF1, PDE5A,
ANKS6, IQCB1, FOXN4, PSMA8, AUNIP, RNASEH2A, IGBP1, PDE6B, RALA, ECT2L, PPP1R3B, ANK1, FKBP1A, KIF18A, FBXW5, MAPK1, MAVS, TBC1D14, CDK5RAP2, PPP2R2D, H3C15, LRRC9, ERVW-1, RECQL4, ENSA,
BRSK1, HSP90B1, DTNA, RND3, IFIT1B, TEX14, WDR48, NGDN, PIN1, TBC1D21, GAS2L3, ANGPT2, RYR1, PPP1R12A, LMNA, PDXK, RAD9A, TNFRSF11A, PDCD2, WDHD1, NF1, FOXD1, E2F3, FOXJ1, CROCC,
ANKRD63, MYH2, SOS1, FBXW7, USP6, SMAD2, DUSP5, RAD51C, JAG2, CSNK2A1, MARK4, ZC3HC1, LRRIQ1, NF2, PDP2, KIF1A, CKAP2L, IMMT, FGF19, CLIP4, NUP35, SUGT1, PPP5C, ABR, CCR7,
CDK11B, ANXA2, PSMA1, TUBGCP2, HSP90AA1, WDR83, GTF2B, KIF2A, TRERF1, KLC4, DBF4B, ERH, ESPNL, KRT18, MAPRE3, KIDINS220, RNF8, CYP4A11, GNAQ, UBE2E2, NPM2, CAMP, SOD3, USP7, IL2,
PTCH1, ANKEF1, FOXI1, VEGFA, BICD2, PCBP1, CD34, KPNA1, DUSP9, SEPTIN10, NEK4, ARID1A, WNT4, LGR5, LMNB2, RTKN2, DUSP14, H2AX, ASZ1, CCNJL, RAB40B, ALK, ANAPC2, MYO16, IFIT1,
KIF14, MCMDC2, NVL, ADAM17, MAML1, CDK6, SLC2A12, STS, CPSF6, AXIN1, MTUS2, PDS5B, USP25, DSCC1, KRT5, ARL4C, RPGRIP1L, KAT2A, ANKRD35, FANCE, FBF1, MGST1, SCNN1G, PSMD2, MASP1,
ANAPC5, REV3L, DCLRE1B, ORC2, MIER2, EIF4A2, H2BC11, GAS7, PIK3R1, DNAAF5, ANKRD52, TSC1, ARHGEF25, APP, HAUS7, CEP76, CEP41, USP6NL, UBE2R2, SNRPD3, ANKRA2, EEF2, SYCE3, PSMB7, CPEB4,
TINF2, FKBP7, CDK16, GAPDHS, IL2RA, GIT1, PRIM2, TUBB8, PTPN11, SIRT6, IQGAP2, RCBTB2, BDP1, RFC5, GORASP2, PCBP3, RERGL, AMN1, TEP1, BCL3, MTO1, MDM2, TNS2, FOXK2, NFKBID,
H2AC17, SUZ12, PKMYT1, AARS2, CDC34, CTRL, TCF19, RAB42, POLE3, NFKBIZ, TERF2IP, H4C9, MAFB, PPM1E, RAD52, ADAM19, PDE10A, FBXO32, GMNN, ERCC6L2, TBC1D1, TP53I3, TBC1D2B, NASP, PSMD3,
GLI2, HAUS5, RAD51D, RAN, CEP78, BUB1B, TBC1D16, CTDSPL, ARL13B, CHRNA5, TOPORS, DNMT3A, NUCLEOLIN, USP15, TRAF4, RPS27A, ARL6, POLL, MAST2, RHOBTB1, INSR, WDR62, TERF1, FBXO45, TP63,
CCNG1, ITPR1, TBL1XR1, HMGA1, WFDC2, DCTN2, NDC80, MAD2L1BP, RHOF, CPEB2, RARA, TFDP3, KIF21B, MYT1, TSG101, KIF26A, NUP160, NPTX1, CTLA4, TOP2A, BPTF, TBC1D30, WDFY2, TOP1, CHRNB2,
MRGBP, TCOF1, CLASP1, MYD88, DICER1, H4C5, SMC1B, SIRT4, CSNK2A2, WDR5, SLC39A1, THRB, RANBP2, PSMD6, TGFA, STK10, PMF1, FAS, DCTN5, SMC3, PPP1R10, ITGA2B, TBC1D10C, HMGA2, TUBA8,
PSMD13, BAG1, CDC45, MYO1B, SEMA4F, SIRT2, SENP7, MYH14, PRMT1, TPST2, LGALS1, CPE, UBE2K, ARPC1B, PPARGC1A, AFG2B, SLBP, MIB1, CIP2A, SMAD4, ABCB1, MOB2, ARF6, SYNE1, LIG1,
SLC1A5, GINS2, TLR4, SERINC3, ARHGEF12, EME2, NPS, NUP62CL, PIK3R4, HOXA1, DFFB, RANGAP1, LONRF3, MOB1A, SDC2, KIF5A, NAP1L1, ANAPC16, ANKRD7, RAC1, DRD1, CBX3, KNG1, CUBN, RNASEL,
MYO9B, SLITRK2, HPGDS, RNF180, GRTP1, ALMS1, CDC14B, HNRNPU, ANKRD60, BIRC2, TBCCD1, GTSF1, ZEB1, KPNA7, TNFRSF1B, CLIP1, LRR1, RBBP8, PXN, NEK9, TRIM23, EARS2, CTPS1, NOTCH4, H3C13,
ELSPBP1, GPN2, ARSA, KIF26B, FEM1C, BANF1, TBC1D3H, SENP1, ANKRD20A2P, PTER, PIAS2, TYMS, CFAP44, NFKB2, WNT3A, DUSP7, ANKRD37, PDE6A, EIF4B, TUBGCP6, ASPSCR1, RAB11B, ANKS1B, RELA, TPST1,
MCMBP, PLAUR, SEPHS1, CDKN2A, FCHO1, CDK4, CBX5, MDK, GAK, H2BC15, FBXL14, SCGB1A1, USF1, POLE, PHGDH, SUN1, RIT2, FOXO4, DTL, MPL, RAB4A, RAD51B, CEP135, SSH1, USH2A,
HDGF, H4C8, ASB7, E2F2, TLR7, UBB, CDCA8, PPP1R27, STXBP4, PSMD8, SETMAR, DNAJC6, CACNG3, TMEM67, TASP1, KLF4, HUS1B, E2F4, RAB39A, STUB1, PDE11A, TRIP12, DLL1, RHOB, CASP3,
MYO18A, ARHGAP11A, ERCC6L, MND1, LRRC61, ERBB2, DDX5, HTT, FOXO6, SETD6, ARL5B, SKA1, ARL8A, ARID3B, PAK4, HNRNPK, MSX1, ODAD4, LONRF2, TANC1, SUB1, KIF20A, POLI, FMN2, CREBBP,
TUBA3C, DKC1, CDCA7, PIK3CA, KIF5C, RGCC, TLR3, WEE2, CCND2, RICTOR, TCHP, NCAPG2, ARL4D, SETD3, TENT2, CCNB2, HAT1, MIDEAS, TEDC2, BCR, VRK1, AURKA, SUMO1, CIMAP3, IGF2BP1,
FBXL6, ASF1A, UBE2D3, RND1, FBXL15, NUDT12, PAK3, SACK1D, NOS2, RAB15, BAZ2B, PSMC1, TBC1D17, AKAP13, TUBB1, LRRC45, WDR90, H3C6, MSL1, MMP10, XRCC4, E2F1, ARHGEF39, MYCN, SNAI1,
CHD1L, EPCAM, IGF2, SLFN11, TUBA1B, RAP2A, DIRAS2, PPM1L, CEP97, CXCR4, CDK14, NEFL, FOXC2, ZNRD2, PLEK, NPAT, WNT11, PDE7A, TAOK2, RAD17, H2BC21, GLI1, TTF2, GLI3, CHRNA3,
CHMP3, BIRC8, CDK20, TLR1, KPNB1, PPP1R12C, PPP6C, MYH11, GTF3C1, ATRX, SLITRK1, CD160, FBXL16, TFRC, QRSL1, NUP133, DONSON, MATN2, GRP, RHOT2, CENPC, MAST1, MAPK3, CCNK, PDE4C,
SYCP3, ASB3, SRI, DUSP3, YWHAE, STYXL2, KDM6A, UBE2D4, LRRIQ3, XPA, REC8, SPRYD3, TLR5, COL28A1, PSME2, JAG1, PPP2R3C, PPP1CA, ZWILCH, SSX2IP, FZR1, CNTD1, CSN1S1, RRM1, RPS15A,
RABL2B, H3C7, RAP2B, MIB2, HMGB3, CEP68, DYRK1A, RHOBTB3, DCTN3, ZNF469, TNFRSF8, TTBK2, KLC3, SMARCD1, CHKA, RAD1, DDX6, DYNLL1, RAB40A, ELAVL1, CYP1A1, BCL2L2, PBX1, TTC4, SHCBP1,
ASB2, TBC1D3K, GINS1, USP16, MSH3, NT5DC2, STAT5A, TERF2, RGS1, SKA3, RUMY4, ANKRD61, ASB11, DUSP8, CHRND, CDK9, PAFAH1B1, REN, CDKN1A, FIGN, GTSE1, NR6A1, KIF7, GADD45A, CCNH,
NEK11, THOC3, KMT5B, MGMT, CENPW, SMC1A, TUBGCP5, PLA2G1B, REM1, MTOR, ANKRD20A1, ILK, SSTR1, CCNE1, DUSP23, KDM6B, CDC25B, ANKRD20A3P, SNCAIP, SRPK1, TEAD4, FCHO2, ANKRD44, SNRPD1, PTCRA,
LRRK1, TNKS, CD8A, CORT, CALM2, CENPS, MOB3A, H2BC13, ODF2, NRAS, MSX2, MTUS1, CEP164, FOXA1, MYH6, TAF4, SF3B3, FGFR1, SMARCA5, DDB2, CHAF1B, ADCYAP1, SUMO2, CEP152, CYCS,
VCL, BIRC6, PPP2R2C, TP53BP2, AURKB, NIN, AGO2, NOS3, H2AC13, CCNT1, REM2, SEPTIN9, H2BC12, TBC1D3, OPTC, MYH10, AR, TNPO3, TFAP2A, E2F6, EPM2A, HPN, PMAIP1, ABCC1, BLM,
FEN1, MUS81, RAB11A, CHEK1, NUP37, DHFR, ARHGEF28, AHI1, EVC, TTC24, NSD1, RASL10B, GEN1, ASB4, MAP9, PRDX2, FBXO5, IL6, SYNE2, FLI1, IL10, CASKIN1, RAB40C, POC1B, SHC1,
XRCC1, NPHP3, PSMD12, PRIMA1, FAM161B, UBE2D2, SATB2, CYP3A5, ADD1, CNTRL, NME2, PSMB2, CPB1, CENPT, H3C14, PPM1K, NUMBL, SNCB, RABL2A, CRB2, SKA2, LPL, PRIM1, ANKRD24, DCK,
FLT1, GDF6, RAB44, NUP205, ARL1, HDAC2, ANXA5, CSRP1, CDKN1B, TRIM25, FOXA2, WNT10B, PML, H2BC7, OCA2, FOSL1, TTC33, PIWIL4, AKAP9, POLQ, DIAPH1, WDR20, MINK1, SPOUT1, ARPP19,
CLSPN, BARD1, CYLD, PSMB10, DNA2, TUBAL3, CIT, KIF17, MMP21, DSN1, CLASRP, ANK3, PROM1, F10, PPP2R2B, PSMB9, HINFP, ABTB1, MFSD12, PSMA4, UBA2, C1QB, DIRAS3, H4C16, WDR17,
SNRPA1, SRF, ANKRD18B, OXCT1, BRDT, KCNJ11, ECT2, PABPC1, CEP83, C1QC, ATAD1, TLR2, GOLGA3, COL16A1, GATA3, STK38L, BLOC1S2, TRIM17, CFAP20, RUVBL1, HTR1D, ANKRD42, MTDH, POLR1G, ROCK1,
RALGDS, BTK, TBC1D3G, CSNK1E, SEPTIN6, SOD2, EIF4EBP3, ANKRD66, HOOK2, H2AC7, NCAPG, POGLUT2, IGF2BP2, MAPK8, PPP6R1, DYNC1H1, LUM, TP53RK, GGTLC3, ATAD2, ELOC, POLR2C, IFT80, PPEF1, MKI67,
NPHP1, TTC32, CCNA1, CDCA4, CPLANE2, MTHFR, DYRK4, PTPRD, SMC2, TTR, USP3, CUL4A, RAB1B, HIPK2, SLC2A8, SLX1B, SQSTM1, SEPTIN11, EPOR, ERCC1, EDA2R, PRKACA, GORASP1, MYH8, NOP56,
NWD1, KIF2C, SYCP1, CAV1, SSH2, KDR, KIAA0586, PSMB4, TBC1D25, IFTAP, TNS1, LRIG2, H2AB1, NSD2, MYBL1, UBR7, ORC1, SYCE1, CKS2, DGCR8, KANK2, EVC2, TENT4A, CLK2, PYCR1,
MAPK8IP1, MYH7B, ZACN, LRRC57, CDK15, SUV39H1, RAD21, PGK1, STAT1, MYH15, IGF2BP3, RND2, RHOV, KIF2B, RPTOR, DCTN6, AGTR1, RAB35, RAP2C, KIF1C, RAB2B, PTPA, PPP2R1A, BBOX1, MPLKIP,
BRAF, KPNA6, ANKS4B, ERAS, INTU, MZT1, MAK, TUBA4A, SIRT3, ASB6, H3C11, RAB39B, MX1, EP300, MAP3K19, CDCA7L, SIGLEC1, RPS6KA1, DENND2A, TAMALIN, PPP2CA, DNAJC21, CASKIN2, MCM8, CXCL12,
DUSP29, SRC, AGXT, ZNF143, H3-5, UCN, DRD2, MAP4, ERCC5, ATRIP, NTN5, KATNAL1, ADPRS, CDC25C, HAUS6, CETN3, RFC3, H4C11, YY1, MORN1, TAF4B, TCEAL1, CUL1, STAG3, EEF1A1,
VCPIP1, ARHGAP19, SIRT7, ASF1B, RAB4B, TBC1D13, UBE2T, RAP1GAP, SPDL1, CEP162, BRD7, TBC1D28, NLRX1, PSMD5, HAUS1, KIZ, MYH7, IFT88, NEK2, CLK3, KCTD6, MYO19, ANAPC10, KIF1B, CKAP5,
PINK1, CDK12, KIF12, BICD1, PKD1, SUCLG2, RAD54B, WNT7A, H2BC1, ILF2, PPP2R3A, CCR5, MDM4, ARHGAP32, RASSF1, RAB14, RANBP1, TDRD5, SLMAP, TBC1D8, DNAI4, EZR, KIF15, FANCB, STYX,
RCOR1, GPSM2, TCP10L3, MSH6, PHC3, FMN1, SPIN1, TNPO1, RUMY2, CACUL1, BHLHE40, BCL2L11, RNF4, MATN4, APOBEC3B, APEX1, ACTL6B, DNAAF1, CSNK1D, MCM6, SCNN1D, MYO9A, IMMP2L, ITPKB, RPA3,
FOXK1, ZNF207, SUN3, EML4, ARL11, FADD, TNKS2, H2AC20, FBLN2, PTBP3, KMT5A, DYRK1B, AFG2A, RAF1, H2AZ2, CCT3, UBTF, FOXE1, NXF1, ARHGAP9, CILK1, SP2, TRIM5, CLCN4, DIABLO,
MASP2, JADE1, CETN2, WDR77, NCAPH2, XYLB, UBE2V2, ARHGAP15, MAD2L1, RAB10, XRCC5, TRIP13, RHOG, ADCY10, MTFR2, PPP1R2, MID1, BBS5, ERCC2, ETS1, TUB, KMT2E, MFN1, PNPO, KRIT1,
YBX1, NET1, ANKRD36, STMN1, SRSF1, PPIB, RUMY3, NFKB1, MFN2, FKBP6, CDC73, RASL11B, ANKRD10, KDM5A, HSD17B6, AHR, SPO11, AKIRIN2, NUMA1, TBC1D9B, ANKRD29, ANKLE1, NWD2, DDX10, FANK1,
HASPIN, EHMT2, CHTF18, EGF, RAD18, RANBP9, SPC24, TMPRSS12, MSN, CPEB3, CALR, CDH1, POLR1A, TUBG2, H2BC12L, BCCIP, KIT, LEP, INS, PSRC1, POLN, WRN, UBE2C, ARF3, FBXL17,
DNMT1, NECAP2, PSMA3, PHIP, PSMC3, CLUH, LGALS4, MAP2, PSMB5, TGM5, ORC3, EIF3F, STK38, MAPKAPK2, ABCG5, FANCD2, TP73, SSU72, KPNA3, CDK2, MOB3B, RPAP3, RUVBL2, ALX4, MMP8,
EZH2, SPRY2, WNT1, TBC1D3B, SSRP1, KIFC2, PIMREG, H2BC3, HGFAC, TEX12, SEPTIN4, PTPDC1, PRDX3, RBX1, NBN, KLC1, ACTR1A, SPAG5, ANKS3, USH1G, MZT2B, KNTC1, TENT4B, ECE1, KIF24,
POC5, FAAP24, HIPK3, MYOD1, HAUS4, IFI35, GALK2, NBR1, RASL12, ZYG11B, CENPA, TRAF1, NFYA, WDR37, PDGFB, PARN, H3-3A, SEPTIN3, ORC6, SEH1L, PSMB6, SEPTIN14, FIRRM, TGFB1, WNT5B,
TACC3, H2BC6, GOLGB1, INCENP, ALDH1A1, NME7, ANKRD53, ADAM33, TUBB2B, PPA1, NPM3, IL1R1, DOLK, HORMAD1, ARHGAP11B, SCYL1, KAT8, SESN1, RHOH, SGTA, CIB3, XPO1, MCM7, PDE4D, HTR3A,
CDC7, TROAP, RELB, CCNI2, DDX11, OPTN, NFKBIE, CASP2, EEA1, PARP1, ARL8B, ANKRD55, PLAU, ANKFY1, NUP62, DUSP12, ASIC1, IKBKB, APPBP2, USP33, LSM14A, ASB10, FN1, F13A1, UEVLD,
PSMB11, ANKRD36B, WT1, SAP130, HEMGN, RAC2, VRK2, DMWD, MMP3, ZMYM2, SNCA, MAU2, KDM2A, CDCA2, LRSAM1, CAB39L, NUSAP1, NAP1L4, UBE2G1, FBXL19, PAX7, H3C3, PDE9A, CIDEA, SEC13,
DUSP18, UBE2E1, PPP2R5D, STIP1, ARL3, BTLA, CD4, BAIAP2, RPS6KA2, POTEF, PPP2R3B, SPAG1, NUP107, NMI, A1BG-AS1, SEPTIN7, ILKAP, KPNA5, HAUS8, CHRNB1, TBC1D9, EXO1, H3-7, ZNF202, BLZF1,
SOS2, MXD3, FBXO4, IFT122, NUP155, YPEL5, TTC19, PSME1, ASB15, ZFYVE19, LATS2, FKBP1C, WDFY1, CCNI, MCM4, FOXP2, OGDH, ARHGEF2, USO1, ITCH, MMP2, ANKRD1, FOLH1, LRGUK, TIMELESS,
BTG2, LRRCC1, EML5, XRCC6, TLK1, RHOU, KRT4, MYOG, HIPK1, EIF4G1, IFIT3, PSMD4, PBK, BMP4, ANKRD30B, DUSP22, STAG2, EPHB2, PTPRC, SUN2, EEF2K, NOTCH2NLA, MYO18B, KATNA1, FOXO1,
CPAP, HMMR, PRC1, FGFRL1, ELOB, TNNT1, LYAR, MYCL, SCNN1B, TAB1, TK1, PDS5A, MST1R, UACA, RFWD3, SUGCT, MMP14, NCAPH, TAF5L, TUBB4B, H2AC14, ACTC1, NEIL3, TOPBP1, COP1,
UBC, GGT2P, KANK3, HDAC4, UMPS, FBXW9, HNF4A, HSPB3, CEP70, PPP2R5C, XRCC2, IKBKG, ATAD2B, WNT5A, HPRT1, LRIG1, ASB16, RCC1, TCTN3, H4C15, LRRC56, PGCKA1, CEP170, HMGB2, YWHAZ,
NUP153, TAF1L, HHEX, WEE1, NUP93, PPEF2, ETV4, PRKAR2B, ATG5, CENPP, ROCK2, ARHGAP27, ARL16, CC2D2A, ORC4, G2E3, KIF4B, PPP1CC, STMN2, ID1, F12, POLR2A, MYH13, NPHP4, LIN37,
HJURP, TUBB6, FGF2, CSE1L, RFC2, CENPH, RPS3A, ITPR3, MET, NSF, CNTNAP2, CDC20B, CNTROB, NELFCD, ANKRD20A4P, KMT2D, CDCA5, LDLR, RAB13, UBE2L6, NOTCH3, SLX4IP, GLUL, NDE1, ASB8,
CHRNG, OGN, TMEM250, SUN5, ANKRD16, TTC8, SOCS2, DROSHA, TDRD7, PSME4, MAP2K1, AURKC, AFP, REC114, DAB2IP, TUBA1A, MSH4, CHRNA10, H3-3B, RDX, TAOK1, NANOG, RRM2B, CDC6, BRD1,
TNFRSF4, TNFSF14, RASEF, DNAAF11, AXIN2, WDR33, GCAT, CENPL, PDE4DIP, GAPVD1, DMC1, KIF23, KDM2B, ANKRD23, C1orf226, C1S, PKM, SUFU, MAPK6, RTEL1, VWCE, MCF2, MUTYH, TMTC1, MAP3K14,
SLC2A10, SMAD3, CEP131, H2AC18, DCAF11, TBC1D10A, CDT1, MYO5B, DVL2, TUBB4A, CEP295NL, KRAS, TP53BP1, PSMC6, TP53, STARD13, NINL, RRAS2, SIX1, CHFR, DCTN1, LCA5, PPP2R1B, H3C1, NUMB,
TIMP3, ZFC3H1, FOS, SPAG4, PHKA2, ANKRD18A, MEI1, DIAPH3, ANKRD49, SCN3B, RNF7, L3MBTL2, PPP2R2A, CCM2, PDE6C, IGF1R, H2AZ1, DUSP19, NDC1, CDKN2D, PAK2, CDKN1C, FBXL9P, RPLP0, ISG15,
KCNMB1, SEPTIN2, CASP7, IRS1, WNT2, GDF15, TTK, NEDD9, PTTG1, CDK3, NSD3, RBL1, SNRPA, CD83, POLA2, HELLS, H2AJ, CLASP2, RIPK4, DLL3, SEPTIN1, GPS2, CSF2, C1QA, ESR1,
PAX3, APOB, TRAF6, BTRC, COPS5, PRR11, WRAP53, CCNA2, NUAK1, MISP, ARF5, ATP11A, CEP63, TWIST1, RPA2, RASD2, SOX2, H2AC6, RHOBTB2, ARHGEF3, LRFN4, ARHGEF1, RHOA, CDC26, FOXF1,
ARL15, TBL2, MRAS, UBE2W, DDB1, CHRNE, RRAD, MLH1, RAB40AL, FAN1, PCSK9, TUBGCP3, YWHAG, CYP11B2, HDAC1, PHOX2B, RBBP4, KAT7, CKAP2, CAMKMT, LEF1, ARHGAP1, ZER1, MTPN, AHSA1,
RBBP6, DOT1L, RAP1A, PSMC5, FANCM, BCHE, MGAM, CCNO, RMI1, MASTL, TEKT2, CTSZ, TRH, FNDC3A, UBE3A, PIF1, RCC2, COL7A1, TUBB, CEP89, TOR1A, TOP2B, TENT5C, DYNC1LI1, CSRP2,
WDTC1, KIF4A, UHMK1, DUT, BIRC5, FGF6, FBN3, DEPDC1B, SHH, TIAM1, GCNA, NXF2, C2CD3, CDC25A, RHOJ, IPO4, CDK17, ASPM, FEM1B, CENPF, PIM3, ARF4, FDFT1, DUSP16, GABRB3,
LIN52, PPP3CC, PTPN1, STIL, MEX3C, TUBA3D, TBC1D10B, CLK4, YAP1, CTBP1, ETS2, PTGS2, CLK1, GOLPH3, GGT1, FANCF, SPAST, FOXP3, NCAPD2, NXF2B, STK11, KANK1, MAD2L2, BUB1B-PAK6, SPAG6,
HTR3B, SEM1, G6PD, USF2, MITF, ANKRD6, LRIT2, BACE1, RFXANK, RTN4R, CFL1, SEPTIN5, CD27, KIF6, UBE2D1, H2BC26, SMG1, WDR59, DRC3, RACK1, LMOD1, SLAIN2, PSMC4, TIMP1, PINX1,
HRG, BIRC7, KAT5, ANP32E, ACTG1, RHOT1, GNB3, CAPRIN1, STAT5B, ATM, PDCD4, IL7, BRCA2, TBC1D15, TTC31, LRRC46, PISD, ABL1, TOMM34, UBE2I, RNF168, HSPA5, GABPB1, CCDC47, OXCT2,
CDK1, CENPQ, ABCA4, KLHL21, ATP8B1, CBX2, H3-4, RAB3IP, MYO6, ANKRD22, HCFC1, ADA, HRAS, ANKRD2, DDX17, UHRF1, CENPV, DNTT, CCNL1, DENND2B, ITGB3BP, RHEBL1, TGFBR2, PPM1F, HAS3,
MFSD8, DNM2, ERCC4, CSTF2, KIF21A, BORA, FOXI3, STK33, SP100, HMOX2, RECQL, FBXW4, PSMB3, PIN4, ASB12, VANGL2, PQBP1, UFD1, PGR, SDHB, TBL1X, EGFR, POC1A, ANKRD27, PKN3,
ARL17A, BMP8B, MCM9, CWC22, KIF18B, WDR18, ATR, AK2, ATP1B1, LRRC43, TNFRSF13C, PSMB8, SKP2, PPP4C, CHRNA1, PSMA7, DUSP10, CDC16, CDC14A, PPM1D, RAB12, PSMD10, PDGFRB, DRC11L, RECQL5,
TNFRSF9, PDE4B, COL1A2, TNF, KLC2, SRSF3, MSH2, PPP2CB, H2BC4, CRACR2A, RPS6KB1, ZNF423, LAMA4, NEK8, PIM1, TBP, CALML5, LAMP2, FOXP4, CDC27, NEK10, H2BC10, DBF4, MMS22L, MYBL2,
ANKRD28, LONP2, AKAP12, TUBB8B, PLEKHG6, APAF1, ASB14, H2BC18, AGT, HCCS, DNAJC8, NUP88, CTR9, EML6, NEDD1, CEP72, ANKRD17, HORMAD2, DNAL1, PPP1R12B, GSTM2, NME1-NME2, NSMCE2, NXF5, LIN54,
TNFSF15, HAS1, FOXC1, PRMT5, USP1, ZWINT, TMTC2, CALM1, TRIP6, NR3C1, PTPN14, PMEL, HSPA8, HMGB1, TLR6, ADTRP, SLC12A3, HDAC3, E2F8, LMO3, SAMHD1, ANAPC13, SGSM2, CTCF, PSMD7,
TPTE2, AMELX, TMTC4, AHSG, CUEDC2, MTMR3, EWSR1, FOXM1, LRRC49, TNFSF10, NFYB, SFN, ARHGAP12, ANAPC1, HDAC6, PARP2, MAD1L1, PRKDC, FANCI, TRIOBP, DDX39B, TONSL, PCNA, HDC, MYB,
IDH1, RUMY1, SUV39H2, PAK5, ANKRD36C, PAICS, ARPC1A, SAV1, MIS18A, EGR1, GINS3, MAP3K3, DNHD1, SFI1, DLK1, AJUBA, TEAD1, DIRAS1, USP44, RIOK1, KPNA4, TNFSF11, NCAPD3, DCAF1, HTN3,
PPP2R5A, ANAPC11, RNASE1, MACF1, MCM10, HTR1A, PHF19, KIF22, DFFA, CHRNB4, RRAS, MRE11, POU5F1, LRRC8D, DDX39A, RERG, BMI1, HLA-DQB1, DRICH1, CUL5, PSMD14, ARID3A, CDK18, NXF3, HMCN2,
ADH1C, RAB6A, MAP3K2, SKIL, FLT3, CCDC6, CRTC2, RASL11A, NUDC, SMARCA4, WAPL, SNAI2, PPP3CB, PPP1R13L, TRADD, NCOA5, APOBEC3G, LATS1, COL22A1, MYH1, EGFL7, SLC2A1, PPP1R16B, LARGE2, BIVM-ERCC5,
WDR43, ARL17B, PIWIL1, MMP1, TTC12, PPP1R8, PPP2R5E, PSMC2, NME1, TUBB2A, APOC3, DUSP6, ERN2, H2BC14, MYO5A, ESCO2, ACE, FEM1A, TRAP1, RPA1, CSN2, TFDP1, CYP4A22, ANKRD30A, TSC2,
GCG, SYVN1, NFKBIB, MAPRE1, DYNC1I1, CUL4B, KRT14, LBX1, TBC1D29P, CEP20, MOB3C, OIP5, DERL2, FASN, TLR9, BBS4, CUL3, SMARCA2, MZT2A, RPS27, IPMK, BOD1, KDM5B, TMTC3, TBC1D3L,
CEP192, GATD3, FBH1, PRDM10, SRSF2, NHEJ1, PCBP2, USP20, TUBE1, B9D1, MRPL20, CCNE2, VANGL1, NSMCE3, MAP2K7, RET, RASGRF1, PAXIP1, MMP7, RIGI, DAXX, PBRM1, CCND1, SPC25, AFDN,
CD247, ANKHD1, ASB1, UBE2L3, SLC9A1, POMC, REL, FBXL12, MCPH1, SCUBE2, PPM1B, ANKRD46, EIF3M, MAJIN, PRKN, ARL4A, CHMP4C, ACTG2, USP11, BIRC3, RB1, ZW10, H3C10, DARS2, ZNF76,
IFNG, ENOPH1, PSMA6, CDK7, CCNB3, UHRF2, DEPDC1, SSTR4, MPHOSPH8, UBE2E3, IPO13, H4C6, CAV2, VIP, PPP1CB, CTTN, NUF2, TANK, PPP6R2, PMF1-BGLAP, PPM1A, SET, EVI5, SGCE, DLL4,
RAD54L, TUBGCP4, PAAF1, RIC3, COPB2, DLGAP5, CAMSAP2, TIPIN, BRCA1, SLC2A6, DTYMK, KDM1A, CTSL, APC, EGFL8, CXCL8, RABGEF1, ARL5A, MSH5, RALB, MCM2, TPT1, CCNF, PCM1, HTR3D,
MAEL, PSMB1, DUSP15, STX18, NOP53, SASS6, NDRG1, TBK1, TBC1D12, SHANK2, LRWD1, SIRT5, ACKR1, USP37, TBC1D26, BRD4, CASP8, NEK5, UIMC1, SENP3, ANKDD1A, SLC26A8, TESMIN, CDH3, HACE1,
UBE2Z, RIT1, TRIM59, ATP7A, VWDE, STK3, EIF4EBP1, TUBG1, NUP210, DCP1B, CRB1, ANKRD26, AGRP, NUP85, SPAG9, STMN4, SKIC2, BAZ1B, ZNF541, PI3, SAPCD2, RAP1B, TRAF3, TUBA3E, PTTG2,
NOTCH1, BRWD3, PIAS4, FANCC, TLR8, H2BC17, MBTD1, GNB1L, FOXO3, DNMT3B, IGF1, LOX, RAB5A, ERCC6, CALM3, DHCR24, H3C8, SYNC, CEP43, ANAPC4, DVL1, CHRNA6, KEAP1, IFIT5, TERT,
ASB9, CNTLN, MMP9, LIG3, CEP120, SEPTIN8, ANAPC7, ARL5C, IP6K1, FANCA, RAB8A, UBE2A, FOXN3, POTEE, SMARCA1, STK32B, E2F7, NPM1, H2BC8, ABCG8, HSP90AB1, CD28, NUP188, PDE4A, TOP3A,
TNFRSF1A, TRAF5, DNAAF4, RRM2, RASD1, CCNB1IP1, TICRR, KLHL18, ERCC3, RB1CC1, PPP1R16A, CDKN2C, USP50, VBP1, LIN9, TNPO2, PARPBP, CCNB1, PIAS1, OGT, PEX6, POLD1, HSPA4, ANKS1A, LRRC23,
PLK4, EED, PRP4K, RBBP7, NSL1, NECTIN1, SLK, KIF3A, CASP9, SNED1, RPS6, EML1, PDCD6IP, CETN1, CIDEB, SMC5, ACTB, GRB2, TAL1, EML3, KIF16B, IFT43, ANK2, KIFC1, TBC1D3D,
MMP13, MOB1B, SREBF1, ZNHIT6, HSPA1A, CENPM, PIDD1, SLC2A13, SNRPE, DDIAS, EDAR, MYH3, DVL3, CHEK2, HLTF, PPP2R5B, CCNT2, PTK7, ESCO1, TMF1, PNP, DNAJC27, FIGNL1, PTEN, RAB28,
ASPN, H4C14, RAD51, ATF3, SLC25A16, TLR10, GABPB2, FBXL13, KIF11, EIF4A1, NKPD1, CHRNA4, GINS4, POLA1, KNSTRN, TBC1D2, LRRK2, ING4, PSAT1, DUSP21, TRIM27, PARD3, ZNF521, KIF5B, NDEL1,
CDH2, ACTA2, PCLAF, SSTR2, FASLG, CHMP4A, RAB25, CHMP6, ANKRD50, H3C2, STAG1, PLK5, UBA52, CENPU, KANK4, CTNNB1, DIXDC1, NPY, MRTFA, GEM, KIF13A, FBXL22, IQGAP1, CRHR1, ITPKC,
H4C13, BRSK2, HAUS2, NEDD4, PIK3CG, LBR, HIPK4, CDC37L1, RAB8B, RBL2, LRIG3, TBC1D8B, TCTN2, SHANK1, ARL9, REEP4, CEP250, H1-0, E2F5, CEP55, PECAM1, MYO5C, ARMC1, SOX4, TCTN1,
MAPRE2, NUP98, SGTB, CENPO, VEGFC, CREB1, CSNK2B, NEK1, CDC5L, ATAD5, POTEI, VCP, BRIP1, MYC, TPTE, EIF4E, PIAS3, FBXL3, H4C4, CEP290, PSTPIP2, FKBP4, KIF3C, SELE, DMD,
NQO1, HSF1, ANKRD54, TCP10L2, WNT7B, HAS2, CALU, BAZ1A, IRF3, SGK1, CDC42, TTC16, CDCA3, SMURF1, BGN, ARL14, APPL1, ACTA1, ESPN, KIF3B, RASL10A, STOM, AKT1, UBE2J1, TBCD,
LSM14B, SSTR5, B9D2, TUBD1, ARL10, FBXW11, CCP110, POLE2, BRD3, PNMT, MCL1, TNS4, PAX2, ID3, FMNL1, PDE7B, NEK6, CHST14, VWA1, HTR3E, PSMD9, SSNA1, IGFBP2, CDK13, UBE2B,
CENPK, CIB1, STYXL1, ERAP1, TANC2, TDO2, KIN, SCNN1A, UBE2S, RABGAP1, FANCG, DUSP28, SGSM3, DYRK2, LMO1, SESN2, MIS18BP1, UNC119, UNG, CD69, C1R, GOLGA5, CEP126, HSPB2, H3C4,
IRS2, TPX2, DUSP13B, SGIP1, KAT2B, IRF6, SCIN, H4C2, ANLN, CDKN2B, RXRA, CHRNA2, RHOC, OFD1, AP2M1, IFIT2, DUSP1, NEK7, MIS12, PP2D1, CYP11B1, BUB3, KLHL22, MAP3K1, CENPB,
PSME3, CHRNB3, BUB1, SCLT1

Kinase: PLK1 (polo like kinase 1)
